Gene list: HES6
Species: Homo sapiens
Database: Harmonizome dataset Pathway Commons Protein-Protein Interactions
Description: hes family bHLH transcription factor 6. This gene encodes a member of a subfamily of basic helix-loop-helix transcription repressors that have homology to the Drosophila enhancer of split genes. Members of this gene family regulate cell differentiation in numerous cell types. The protein encoded by this gene functions as a cofactor, interacting with other transcription factors through a tetrapeptide domain in its C-terminus. Alternatively spliced transcript variants encoding different isoforms have been described.[provided by RefSeq, Dec 2008] (NCBI Entrez Gene Database, 55502)
Link: http://www.ncbi.nlm.nih.gov/gene/55502
Set type: interacting protein
Association: protein-protein associations from low-throughput or high-throughput protein-protein interaction data
Measurement: association by data aggregation

Genes (9):
- BRAP (BRCA1 associated protein)
- CREBBP (CREB binding lysine acetyltransferase)
- CSNK2A1 (casein kinase 2 alpha 1)
- HES1 (hes family bHLH transcription factor 1)
- KMT5A (lysine methyltransferase 5A)
- PPP2CA (protein phosphatase 2 catalytic subunit alpha)
- RELA (RELA proto-oncogene, NF-kB subunit)
- TLE1 (TLE family member 1, transcriptional corepressor)
- TWIST1 (twist family bHLH transcription factor 1)
